Cytosolic sensors of pathogen-associated DNA
Homo sapiens, Harmonizome dataset Reactome Pathways 2024

Link: https://reactome.org/PathwayBrowser/#/R-HSA-1834949
Set type: pathway
Association: protein-pathway associations from curated pathways
Measurement: association by literature curation

Genes (64):
- AIM2 (absent in melanoma 2)
- CGAS (cyclic GMP-AMP synthase)
- CHUK (component of inhibitor of nuclear factor kappa B kinase complex)
- CRCP (CGRP receptor component)
- CREBBP (CREB binding lysine acetyltransferase)
- CTNNB1 (catenin beta 1)
- DDX41 (DEAD-box helicase 41)
- DHX36 (DEAH-box helicase 36)
- DHX9 (DExH-box helicase 9)
- DTX4 (deltex E3 ubiquitin ligase 4)
- EP300 (EP300 lysine acetyltransferase)
- IFI16 (interferon gamma inducible protein 16)
- IKBKB (inhibitor of nuclear factor kappa B kinase subunit beta)
- IKBKG (inhibitor of nuclear factor kappa B kinase regulatory subunit gamma)
- IRF3 (interferon regulatory factor 3)
- IRF7 (interferon regulatory factor 7)
- LRRFIP1 (LRR binding FLII interacting protein 1)
- MRE11 (MRE11 double strand break repair nuclease)
- MYD88 (MYD88 innate immune signal transduction adaptor)
- NFKB1 (nuclear factor kappa B subunit 1)
- NFKB2 (nuclear factor kappa B subunit 2)
- NFKBIA (NFKB inhibitor alpha)
- NFKBIB (NFKB inhibitor beta)
- NKIRAS1 (NFKB inhibitor interacting Ras like 1)
- NKIRAS2 (NFKB inhibitor interacting Ras like 2)
- NLRC3 (NLR family CARD domain containing 3)
- NLRP4 (NLR family pyrin domain containing 4)
- POLR1C (RNA polymerase I and III subunit C)
- POLR1D (RNA polymerase I and III subunit D)
- POLR2E (RNA polymerase II, I and III subunit E)
- POLR2F (RNA polymerase II, I and III subunit F)
- POLR2H (RNA polymerase II, I and III subunit H)
- POLR2K (RNA polymerase II, I and III subunit K)
- POLR2L (RNA polymerase II, I and III subunit L)
- POLR3A (RNA polymerase III subunit A)
- POLR3B (RNA polymerase III subunit B)
- POLR3C (RNA polymerase III subunit C)
- POLR3D (RNA polymerase III subunit D)
- POLR3E (RNA polymerase III subunit E)
- POLR3F (RNA polymerase III subunit F)
- POLR3G (RNA polymerase III subunit G)
- POLR3GL (RNA polymerase III subunit GL)
- POLR3H (RNA polymerase III subunit H)
- POLR3K (RNA polymerase III subunit K)
- PRKDC (protein kinase, DNA-activated, catalytic subunit)
- RELA (RELA proto-oncogene, NF-kB subunit)
- RIPK1 (receptor interacting serine/threonine kinase 1)
- RIPK3 (receptor interacting serine/threonine kinase 3)
- RPS27A (ribosomal protein S27a)
- STAT6 (signal transducer and activator of transcription 6)
- STING1 (stimulator of interferon response cGAMP interactor 1)
- TBK1 (TANK binding kinase 1)
- TICAM1 (TIR domain containing adaptor molecule 1)
- TLR3 (toll like receptor 3)
- TREX1 (three prime repair exonuclease 1)
- TRIM21 (tripartite motif containing 21)
- TRIM32 (tripartite motif containing 32)
- TRIM56 (tripartite motif containing 56)
- UBA52 (ubiquitin A-52 residue ribosomal protein fusion product 1)
- UBB (ubiquitin B)
- UBC (ubiquitin C)
- XRCC5 (X-ray repair cross complementing 5)
- XRCC6 (X-ray repair cross complementing 6)
- ZBP1 (Z-DNA binding protein 1)
